microRNA set: negative regulation of relaxation of muscle (GO:1901078)
Species: Homo sapiens
Database: miEAA, GO Annotations indirect mature

microRNAs (4):
- hsa-let-7i-5p
- hsa-miR-155-5p
- hsa-miR-335-5p
- hsa-miR-9-3p
